Transcription factor: TBP (TATA-box binding protein)
Species: Homo sapiens
Database: ChEA3 tissue library, liver
Content: genes co-expressed with the factor in samples of this tissue

Co-expressed genes (300):
EID2B, RNF148, RP13-36G14.3, RPL5P4, RP1-95L4.3, RPL12P20, AC016712.1, TERF1P5, AC062016.2, AC110299.5, RP11-493L12.6, ARHGAP42P4, DALRD3, ERVFRD-3, RP11-2A1.1, NUTM2F, RP11-804M7.1, SERPINA13P, OR2J4P, OR56A7P, RP11-5N19.3, DDX10P1, FDXACB1, RP11-624D20.1, UBE2N,
FAM120B, CTD-2302E22.5, USP17L9P, RP11-570L14.1, TOB2P1, RP11-515C16.1, PBOV1, OR4A14P, RPSAP36, RP13-582O9.6, FAR1P1, GOT2P2, RP11-270M14.1, CYP2A7P1, RP11-1H15.1, RP1-121G13.3, PEX12P1, RGS17P1, RBM46, RP11-477J21.2, RP11-76H14.2, RP11-791G16.2, TAF9BP1, RP11-34P1.4, LRRFIP1P1,
AL354828.1, CTD-2301A4.3, RP4-814D15.2, ARL5AP3, MRPS17P1, NATP, RP11-410L14.1, ZAN, RPS23P6, SLC52A1, HAP1, DNAJC28, TSSC2, RP11-1029M24.4, POLR3DP1, RP11-77H9.1, CTC-498M16.3, AC018755.16, ATAD3C, ISCA2, HMGB1P39, HSP90AB4P, ELOCP33, WDR73, ABITRAM,
CDHR4, FAM217B, BNIP3P28, RP11-809N15.3, PCDHGA8, AC026248.1, ZNF568, OR4F17, ZNF639, YPEL5P2, PIBF1, MTCO1P28, HAUS3, SPINK9, TMEM68, HMGN1P33, MISO1, PLEKHA3, RP11-136I14.3, NME6, GTPBP8, TIPIN, WDR83, RP11-648O15.1, KRT18P4,
EML6, AL353898.1, NPAP1P2, AC069154.4, SLITRK5, SLC24A2, H2AB2, AC074019.2, WDR31, MORN3, NFXL1, RAD1, EXOC6, P2RX5-TAX1BP3, RP11-449H3.3, H2AB3, BECN1, CTRC, WFDC8, AC026348.1, NEK5, IGHVII-20-3, DYNC2LI1, RP11-365F18.3, IGHVII-30-43,
ZNF7, RP11-307A17.2, METTL5, SERF1A, FTLP14, ZNF556, RP5-859M6.1, C9orf85, DUTP6, RP11-451H23.1, ELOCP31, RP11-526I8.2, MYT1L, SCYL3, EXOSC8, ZNF554, RLBP1, BCL2L15, AC090286.2, ATG10, RBM34, NACA4P, HIGD1AP17, RP11-344P13.3, DRAXIN,
KRT10, DOCK8-AS1, C12orf43, COMMD10, DUSP28, RP11-212J19.1, RP11-745O10.4, TMEM177, VBP1, SNRPG, RPS6P20, BUD31, FSAF1, NME7, PRPF4, USP9YP3, AP006285.1, AP006285.2, PPIAP16, PDZD7, PIGM, NOS2P3, DUSP12, RP11-566K19.12, ZNF567,
PANO1, FRG1BP, TAF9, MRPL48, LIAS, KLF3P1, SAAL1, ZIM3, HDAC8, SLC22A13, TMEM117, DNAAF10, POLR3K, SLCO1A2, RP11-506B6.7, GPR135, PARP2, AL023875.1, CH17-39B16.5, C17orf75, HTR1DP1, DRICH1, RP11-583F2.1, PGAP2, AC006014.7,
IHO1, METTL2B, SLC36A2, DYDC1, TSPYL4, E2F3P2, EEF1E1, RP11-124D2.7, PMCHL1, GTF2E2, RPL17-C18orf32, TMEM116, CEP76, AL354828.2, LYRM7, LRRD1, FRG1EP, RPS12P5, MTCO1P25, RP11-531F16.3, GEMIN7, UTP11, CFAP97D1, NPFFR1, CWC27,
MPHOSPH6, MPV17, HAUS8, MTFMT, RP13-198D9.4, OR1AB1P, RBBP5, SAMM50P1, PSTK, GTF2H2C_2, TLCD3B, C1orf167, NUBPL, MRPL42, PRELID1P4, PYURF, AF111168.1, RP11-168J18.6, LCA5L, MED10, SDHAF4, SLC24A4, RP11-18B3.2, INGX, PSMD10,
MTND4P32, TSLIG3C, ZNF396, ZNF665, PRDX3, TRMT10C, TPRKB, PDCD2, RP11-553E24.1, COL6A6, RP11-339B9.1, PIGW, POMZP3, RP11-486A14.1, RP11-229P13.2, TCF23, XTBD1, ZNF716, PEX7, HSP90AB2P, MTND6P19, LIX1L, TRNAU1AP, FAM197Y2, USP17L24,
USP17L25, USP17L26, AC010150.1, STPG1, AC002310.10, RP11-345J4.5, BCCIP, TSEN15, RP11-2I17.1, SDCCAG8, RP11-586D19.1, CH17-60O17.11, IGHVII-44-2D, UTP18, AC019109.1, ZNG1C, ZNHIT3, ZBTB3, SF3B6, UBXN2A, OR7D2, TIMM17A, SRFBP1, RP11-127H13.1, SMIM20
